Richieri Costa-Pereira Syndrome
Rattus norvegicus, Rat Genome Database disease ontology annotations

Identifier: DOID:9004119
Synonyms: RCPS; Richieri-Costa and Pereira form of acrofacial dysostosis; Robin sequence with cleft mandible and limb anomalies
Parent terms: is a clubfoot; is a syndrome; is a Weissenbacher-Zweymuller syndrome; is a Congenital Hand Deformities
Evidence codes: ISO sequence orthology

Genes annotated directly (1):
- Eif4a3 (eukaryotic translation initiation factor 4A3): ISO from CTD; ISO from ClinVar; ISO from OMIM
